type 1 diabetes mellitus 7
Mus musculus, Rat Genome Database disease ontology annotations

A type 1 diabetes mellitus that has material basis in mutation of the locus at chromosome 2q31.

Identifier: DOID:0110746
Synonyms: IDDM7; insulin-dependent diabetes mellitus 7; T1D7
Parent terms: is a type 1 diabetes mellitus
Evidence codes: IAGP association of genotype and phenotype

Genes annotated directly (1):
- Neurod1 (neurogenic differentiation 1): IAGP from MouseDO
